Organism: Xenopus tropicalis
Source: Gene Ontology annotations
Aspect: biological process
Evidence codes: IBA biological aspect of ancestor; IEA electronic annotation

Genes annotated directly (2):
- nadk (NAD kinase): acts upstream of or within, IEA | involved in, IBA
- nadk2 (NAD kinase 2, mitochondrial): acts upstream of or within, IEA

GO term: NADP+ biosynthetic process
The chemical reactions and pathways resulting in the formation of nicotinamide adenine dinucleotide phosphate (NADP+) from NAD+. NADP+ is a coenzyme that interconverts with its reduced form, NADPH, in many redox and biosynthetic reactions.
Identifier: GO:0006741
Synonyms: NADP (oxidized) biosynthesis; NADP (oxidized) biosynthetic process; NADP (reduced) biosynthesis; NADP (reduced) biosynthetic process; NADP anabolism; NADP biosynthesis
Parent terms: is a purine nucleotide biosynthetic process; is a NADP+ metabolic process; is a nicotinamide nucleotide biosynthetic process; is a NAD+ metabolic process
